Organism: Homo sapiens
Source: Enrichr library Rare Diseases AutoRIF ARCHS4 Predictions
Set type: genes associated with a disease
Resource: https://amp.pharm.mssm.edu/geneshot/

Genes (200):
PNPLA6, NECTIN2, TMEM127, SLC15A3, ARHGEF2, CD163, SOCS3, RAB5C, MSC, ABCD1, CTSB, TOM1, TYMP, GAA, C1QA, LASP1, STK40, GNS, FTL, TCIRG1, SPI1, ZC3H12A, PICALM, NUCB1, PRKCD,
GRN, IER3, GPR84, INF2, BCL3, STX11, PIM3, WDR1, TRAF1, ACP2, RRBP1, CREG1, ICAM1, TNFAIP2, FLII, SQOR, PACSIN2, PFKFB3, ANXA11, RXRA, IL1RN, TPCN1, EHBP1L1, CLCN7, IRAK2,
MVP, SLC16A3, TNFRSF1A, NPL, LGALS9, NCF2, SRC, NFKB1, ZDHHC5, GAK, CTSD, GNAI2, TRIP10, DENND5A, MMP14, CD68, ABCC1, OSCAR, CHPF2, TBC1D2B, CEBPB, TFE3, TLR2, UPF1, GRINA,
IL10RA, STAB1, DHX58, TMEM63B, NAGLU, TNFRSF1B, NINJ1, TMBIM1, TAOK2, PILRA, LHFPL2, SBNO2, RAB20, NFKB2, CCRL2, MAP2K3, SIGLEC9, SLC43A2, TSPAN4, MOB3C, PLEKHM2, ELL, FURIN, CXCL16, DNM2,
RIPK1, ITGAX, VASP, B4GALT5, PSAP, CSF1R, WDR81, OGFR, STAT6, PLEKHO1, MYO9B, PXDC1, LRP1, SPSB1, ARHGAP31, CXCL3, DRAM1, RAPGEF1, IL13RA1, LRP10, TRIM25, MAN2B1, MAPKAPK2, AP5Z1, CD4,
CTSA, TGFB1, SNX9, MOGS, PLAUR, CD14, EHD1, C1QC, LILRB4, AP5B1, GRAMD1A, SLAMF7, SPHK1, AMPD3, MGAT1, LILRB3, H6PD, FLVCR2, ZNF710, ELF4, IFNGR2, LILRB2, CTSZ, HEXB, EFHD2,
TICAM1, LITAF, PTPN1, SIGLEC1, ADORA2A, FCGRT, SIRPA, SDF4, ZYX, PPP1R18, RELB, SLC2A6, ISY1-RAB43, IGF2R, PIK3R5, KHNYN, CHMP4B, ENG, LACTB, PLXND1, CCR1, EMILIN2, SEPTIN9, CCR5, MMP19,
TGOLN2, ARHGEF10L, LAMP1, PPARD, TNS3, TNIP1, UNC93B1, ARHGEF11, RAB35, ARAP1, HELZ2, METRNL, SLC38A10, IFI30, HCK, PLEKHO2, CD274, ACSL1, CTDSP1, FOSL2, ATP13A3, TLN1, RNF19B, MYH9, RAB7B

Gene list: Coronary artery aneurysm
